Organism: Homo sapiens
Source: LncTarD

Negatively regulated targets (7):
- CCND1 (cyclin D1): Colorectal cancer, cell proliferation(+); PMID 27195675
- CDK4 (cyclin dependent kinase 4): Colorectal cancer, cell proliferation(+); PMID 27195675
- CTNNB1 (catenin beta 1): Colorectal cancer, cell proliferation(+);apoptosis process(-); PMID 27195675
- LIN28B (lin-28 RNA binding posttranscriptional regulator B): Gastric cancer, ceRNA(miR-498), cancer progression(+); PMID 29970131
- MAPK1 (mitogen-activated protein kinase 1): Colorectal cancer, cell proliferation(+);apoptosis process(-); PMID 27195675
- MIR34A (microRNA 34a): Osteoarthritis, sponge, cell proliferation(+); PMID 27529373
- RB1 (RB transcriptional corepressor 1): Colorectal cancer, cell proliferation(+); PMID 27195675

Regulator (lncRNA or gene): linc-UFC1
